ALLSIL
Homo sapiens, Harmonizome dataset CCLE Cell Line Gene CNV Profiles

Human T cell leukemia established from the peripheral blood of a 17-year-old man with T cell acute lymphoblastic leukemia, T-ALL. (BRENDA Tissue and Enzyme Source Ontology, BTO_0005360)

Set type: cell line
Association: gene-cell line associations by copy number variation of gene across cell lines
Measurement: copy number variation by microarray

High copy number (45):
- SNORD115-10 (small nucleolar RNA, C/D box 115-10)
- SNORD115-12 (small nucleolar RNA, C/D box 115-12)
- SNORD115-5 (small nucleolar RNA, C/D box 115-5)
- SNORD115-9 (small nucleolar RNA, C/D box 115-9)
- SNORD109B (small nucleolar RNA, C/D box 109B)
- SNORD109A (small nucleolar RNA, C/D box 109A)
- AIF1L (allograft inflammatory factor 1 like)
- QRFP (pyroglutamylated RFamide peptide)
- FIBCD1 (fibrinogen C domain containing 1)
- LAMC3 (laminin subunit gamma 3)
- ABL1 (ABL proto-oncogene 1, non-receptor tyrosine kinase)
- SULT2B1 (sulfotransferase family 2B member 1)
- MIR4435-2HG (MIR4435-2 host gene)
- NUP214 (nucleoporin 214)
- SNORD115-32 (small nucleolar RNA, C/D box 115-32)
- SNORD115-15 (small nucleolar RNA, C/D box 115-15)
- SNORD115-21 (small nucleolar RNA, C/D box 115-21)
- SNORD115-31 (small nucleolar RNA, C/D box 115-31)
- TRAK1 (trafficking kinesin protein 1)
- SNORD115-36 (small nucleolar RNA, C/D box 115-36)
- SNORD115-11 (small nucleolar RNA, C/D box 115-11)
- SNORD115-29 (small nucleolar RNA, C/D box 115-29)
- SNORD115-43 (small nucleolar RNA, C/D box 115-43)
- CHST11 (carbohydrate sulfotransferase 11)
- PLEKHG1 (pleckstrin homology and RhoGEF domain containing G1)
- SCRT2 (scratch family transcriptional repressor 2)
- LRCH1 (leucine rich repeats and calponin homology domain containing 1)
- GNAQ (G protein subunit alpha q)
- MGAT5 (alpha-1,6-mannosylglycoprotein 6-beta-N-acetylglucosaminyltransferase)
- TRIM6-TRIM34 (TRIM6-TRIM34 readthrough)
- TRIM6 (tripartite motif containing 6)
- AHI1 (Abelson helper integration site 1)
- MYB (MYB proto-oncogene, transcription factor)
- ADAM3A (ADAM metallopeptidase domain 3A (pseudogene))
- OCM2 (oncomodulin 2)
- BANK1 (B cell scaffold protein with ankyrin repeats 1)
- GAB1 (GRB2 associated binding protein 1)
- TMEM132C (transmembrane protein 132C)
- LRRC69 (leucine rich repeat containing 69)
- ATP2B2 (ATPase plasma membrane Ca2+ transporting 2)
- DEFA5 (defensin alpha 5)
- EIPR1 (EARP complex and GARP complex interacting protein 1)
- PTPN14 (protein tyrosine phosphatase non-receptor type 14)
- LOC401134
- USP17L3 (ubiquitin specific peptidase 17 like family member 3)

Low copy number (255):
KCNQ2, ZNF280C, LOC100130691, PGAP1, APEX2, SLC25A32, RARRES1, ANO3, RCBTB2, CTHRC1, SNCA, SNAR-F, ABCC12, GGT7, LPAR6, FZD6, HNRNPD, SLC6A11, AKIRIN1, PRSS1, PRSS2, NFAM1, STAT1, PARVG, PNPLA3,
PPP4R3A, IL2RA, SELENOT, DGKB, EFCAB6-AS1, MTRNR2L6, RTL6, SAMM50, GTSE1, TRMU, TTC38, PKDREJ, CDPF1, GTSE1-DT, PPARA, RPS6KA6, LINC00229, LINC00207, PKNOX2, UPK3A, MIR1249, NUP50-DT, KIAA0930, LINC00899, LOC730668,
PRR34, PRR34-AS1, WNT7B, MIR4762, MIR4763, MIRLET7A3, MIRLET7B, MPPED1, PNPLA5, MIR3619, RIBC2, SMC1B, PARVB, IL38, SULT4A1, MIRLET7BHG, NUP50, SHISAL1, CERK, MIR4687, FTO, RRM1, RYR2, LINC00898, SIRAL2,
GRAMD4, ATXN10, ARHGAP8, NLGN1, FBLN1, SH3BP4, LIMCH1, CELSR1, RB1, ACR, MIR3201, EFCAB6, PHF21B, MAPK8IP2, LOC90834, MIR4535, PIM3, IL17REL, LOC284933, SYCE3, KLHDC7B, SCO2, DPH1, OVCA2, MIR212,
MIR132, TARP, ZBED4, ARSA, OR1G1, OR1A2, CLUH, HIC1, OR1D2, OR1A1, OR3A2, OR3A1, ALG12, TUBGCP6, BRD1, LMF2, MIOX, NCAPH2, ADM2, RPL23AP82, MOV10L1, TSR1, SNORD91A, SNORD91B, SRR,
MNT, HDAC10, MAPK12, CHKB-DT, MIR1253, PAFAH1B1, OR1E2, OR1D4, OR3A3, OR1E1, ASPA, SPATA22, SHANK3, GALNT15, SERPINF2, PANX2, TRPV3, RPA1, EMC6, P2RX5-TAX1BP3, TAX1BP3, P2RX5, METTL16, BHLHA9, TRARG1,
MIR22, WDR81, MIR22HG, TLCD2, TYMP, MAPK11, ATP2A3, P2RX1, MYBBP1A, CAMKK1, GGT6, SPNS2, RTN4RL1, OR3A4P, HASPIN, SHPK, LRMDA, MYO1C, PITPNA-AS1, INPP5K, MLC1, SCARF1, PRPF8, RILP, OR1D5,
PLXNB2, LOC728323, CHKB, SERPINF1, SMYD4, CRK, PRR5, SLC43A2, STIM1, DENND6B, SGSM2, NCBP3, CTNS, VMO1, GLTPD2, MINK1, C17orf107, CHRNE, PLD2, PSMB6, TM4SF5, CAMTA2, SLC25A11, GP1BA, RNF167,
SPAG7, PFN1, INCA1, ENO3, SLC52A1, PIMREG, AIPL1, KIF1C, MRM3, ZNF594, USP6, SMG6, ZNF232, YWHAE, RPAIN, C1QBP, DERL2, LOC728392, MIS12, RABEP1, MED11, ZMYND15, CXCL16, ARRB2, SELENOO,
TRABD, SLITRK6, GEMIN4, DBIL5P, TLCD3A, GLOD4, CRELD2, MIR4520-2, ALOX15P1, MIR4520-1, C17orf100, CYB5D2, LIAT1, PARK7, SMTNL2, SLC13A5, RFLNB, PELP1, LINC00351, PITPNM3, UBE2G1, ANKFY1, KIAA0753, TXNDC17, MED31,
SBF1, WSCD1, NUP88, ZZEF1, PITPNA
